microRNA set: ripoptosome (GO:0097342)
Species: Homo sapiens
Database: miEAA, GO Annotations indirect mature

microRNAs (85):
hsa-miR-19a-5p, hsa-miR-29c-3p, hsa-miR-155-5p, hsa-miR-5682, hsa-miR-193b-3p, hsa-miR-6735-3p, hsa-miR-6511b-3p, hsa-miR-5688, hsa-miR-940, hsa-miR-485-5p, hsa-miR-4284, hsa-miR-4794, hsa-miR-6765-3p, hsa-miR-6746-5p, hsa-miR-629-5p, hsa-miR-19b-1-5p, hsa-miR-4656, hsa-miR-6771-5p, hsa-miR-655-5p, hsa-miR-128-3p, hsa-miR-597-5p, hsa-miR-7160-5p, hsa-miR-377-5p, hsa-miR-21-5p, hsa-miR-3682-5p,
hsa-miR-4775, hsa-miR-15b-5p, hsa-miR-4478, hsa-miR-6511a-3p, hsa-miR-4768-3p, hsa-miR-580-5p, hsa-miR-6884-5p, hsa-miR-24-3p, hsa-miR-6893-5p, hsa-miR-197-3p, hsa-miR-7-5p, hsa-miR-376b-3p, hsa-miR-4704-3p, hsa-miR-4710, hsa-miR-5010-3p, hsa-miR-34a-5p, hsa-miR-1-3p, hsa-miR-624-3p, hsa-miR-664a-5p, hsa-miR-376a-3p, hsa-miR-7855-5p, hsa-miR-495-3p, hsa-miR-8077, hsa-miR-140-3p, hsa-miR-5196-3p,
hsa-miR-26b-5p, hsa-miR-590-3p, hsa-miR-4793-5p, hsa-miR-29b-3p, hsa-miR-296-5p, hsa-miR-8057, hsa-miR-221-3p, hsa-miR-19b-2-5p, hsa-miR-4735-5p, hsa-miR-4722-5p, hsa-miR-5000-5p, hsa-miR-665, hsa-miR-1228-3p, hsa-miR-744-3p, hsa-miR-500b-5p, hsa-miR-592, hsa-miR-106b-5p, hsa-miR-6086, hsa-miR-6871-3p, hsa-miR-6808-5p, hsa-miR-362-5p, hsa-miR-3929, hsa-miR-4649-3p, hsa-let-7a-5p, hsa-miR-26a-5p,
hsa-miR-1827, hsa-miR-2113, hsa-miR-346, hsa-miR-146a-5p, hsa-miR-767-5p, hsa-miR-4697-3p, hsa-miR-329-5p, hsa-miR-2392, hsa-miR-29a-3p, hsa-miR-1272
